NONMMUG025510
Mus musculus, miEAA, NPInter mature

microRNAs (6):
- mmu-miR-296-5p
- mmu-miR-6410
- mmu-miR-6240
- mmu-miR-423-3p
- mmu-miR-382-5p
- mmu-miR-5124b
